Organism: Candida albicans SC5314
Source: Gene Ontology annotations
Aspect: biological process
Evidence codes: IBA biological aspect of ancestor; IMP mutant phenotype

Genes annotated directly (3):
- CAALFM_C400420CA (uncharacterized protein): involved in, IBA
- FMP45 (Fmp45p): involved in, IBA
- SUR7 (Sur7p): acts upstream of or within, IMP PMID:18799621 | involved in, IBA

Further genes annotated to more specific terms (13):
- CDC10 (septin)
- CDC11 (septin)
- CDC12 (septin)
- CDC24 (Rho family guanine nucleotide exchange factor)
- GIN4 (protein kinase)
- ICE2
- PPH21 (phosphoprotein phosphatase 2A catalytic subunit)
- RGA2 (Rga2p)
- RGD1 (Rgd1p)
- RSR1 (Ras family GTPase)
- SEP7 (septin)
- SPR28 (Spr28p)
- TPD3 (protein phosphatase 2A structural subunit)

GO term: septin cytoskeleton organization
A process that is carried out at the cellular level which results in the assembly, arrangement of constituent parts, or disassembly of cytoskeletal structures comprising septin complexes and their associated proteins.
Identifier: GO:0032185
Synonyms: septin cytoskeleton organisation
Parent terms: is a cytoskeleton organization
Child terms with annotated genes: septin ring organization (13)
